GO0003161 cardiac conduction system development
Mus musculus, miEAA, miRWalk GO mature

microRNAs (5):
mmu-miR-340-5p, mmu-miR-1a-3p, mmu-miR-124-3p, mmu-miR-133a-3p, mmu-miR-301b-3p
